developmental and epileptic encephalopathy 65
Homo sapiens, Rat Genome Database disease ontology annotations

A developmental and epileptic encephalopathy characterized by onset in the first months to years of life of various types of intractable seizures, severe to profound psychomotor developmental delay, and mild facial dysmorphism that has material basis in heterozygous mutation in the CYFIP2 gene on chromosome 5q33.

Identifier: DOID:0080430
Synonyms: CYFIP2-related condition; CYFIP2-RELATED NEURODEVELOPMENTAL DISORDER; DEE65; early infantile epileptic encephalopathy 65; EIEE65
Parent terms: is a early infantile epileptic encephalopathy; is a autosomal dominant disease; is a developmental and epileptic encephalopathy
Evidence codes: IAGP association of genotype and phenotype

Genes annotated directly (1):
- CYFIP2 (cytoplasmic FMR1 interacting protein 2): IAGP from ClinVar; IAGP from OMIM; IAGP from ClinVar PMID:21107423; 3 more
